Organism: Danio rerio
Source: FishEnrichr library Phenotype GeneRIF Predicted zscore
Set type: genes predicted for the term from their co-expression with genes already linked to it

Genes (48):
- hells (helicase, lymphoid specific)
- alcamb (activated leukocyte cell adhesion molecule b)
- creb3l2 (cAMP responsive element binding protein 3 like 2)
- id1 (inhibitor of DNA binding 1, HLH protein)
- lamb1a (laminin subunit beta 1a)
- fzd7a (frizzled class receptor 7a)
- gpc4 (glypican 4)
- net1 (neuroepithelial cell transforming 1)
- mmp14b (matrix metallopeptidase 14b (membrane-inserted))
- ror2 (receptor tyrosine kinase-like orphan receptor 2)
- ajuba (ajuba LIM protein)
- metap2b (methionyl aminopeptidase 2b)
- wls (Wnt ligand secretion mediator)
- ncaph (non-SMC condensin I complex, subunit H)
- arf1 (ARF GTPase 1)
- yap1 (Yes1 associated transcriptional regulator)
- smo (smoothened, frizzled class receptor)
- ctnna1 (catenin alpha 1)
- ssrp1a (structure specific recognition protein 1a)
- wnt5b (wingless-type MMTV integration site family, member 5b)
- dlc (deltaC)
- pard6gb (par-6 family cell polarity regulator gamma b)
- dusp6 (dual specificity phosphatase 6)
- esco2 (establishment of sister chromatid cohesion N-acetyltransferase 2)
- cemip2 (cell migration inducing hyaluronidase 2)
- ybx1 (Y box binding protein 1)
- ackr3b (atypical chemokine receptor 3b)
- ephb4b (eph receptor B4b)
- krt8 (keratin 8)
- dld (deltaD)
- cdh1 (cadherin 1, type 1, E-cadherin (epithelial))
- selenoh (selenoprotein H)
- aspm (assembly factor for spindle microtubules)
- nrarpa (NOTCH regulated ankyrin repeat protein a)
- cxcl12b (C-X-C motif chemokine ligand 12b)
- piezo1 (piezo type mechanosensitive ion channel component 1 (Er blood group))
- fgfr1a (fibroblast growth factor receptor 1a)
- racgap1 (Rac GTPase activating protein 1)
- fn1a (fibronectin 1a)
- amotl2a (angiomotin like 2a)
- lfng (LFNG O-fucosylpeptide 3-beta-N-acetylglucosaminyltransferase)
- plxnb2a.1 (plexin b2a, tandem duplicate 1)
- cnn2 (calponin 2)
- vangl2 (VANGL planar cell polarity protein 2)
- plod1a (procollagen-lysine, 2-oxoglutarate 5-dioxygenase 1a)
- frem1b (Fras1 related extracellular matrix 1b)
- ehd1b (EH domain containing 1b)
- ruvbl2 (RuvB-like AAA ATPase 2)

Gene set: cranial vasculature
